Cervical Cancer Metastasis
Homo sapiens, Harmonizome dataset DisGeNET Gene-Disease Associations

Link: https://www.disgenet.org/browser/0/1/0/C0742132
Set type: disease
Association: gene-disease associations curated from genetic association studies
Measurement: genetic association by data aggregation from genome-wide association and other genetic association studies

Genes (26):
- AKR1C3 (aldo-keto reductase family 1 member C3)
- AKT1 (AKT serine/threonine kinase 1)
- ATAD2 (ATPase family AAA domain containing 2)
- BMP1 (bone morphogenetic protein 1)
- CD36 (CD36 molecule (CD36 blood group))
- CTHRC1 (collagen triple helix repeat containing 1)
- EGFR (epidermal growth factor receptor)
- FOXA1 (forkhead box A1)
- GPX2 (glutathione peroxidase 2)
- LCN2 (lipocalin 2)
- LOXL2 (lysyl oxidase like 2)
- MAPK3 (mitogen-activated protein kinase 3)
- MSN (moesin)
- OLFM4 (olfactomedin 4)
- PGPEP1 (pyroglutamyl-peptidase I)
- PRCP (prolylcarboxypeptidase)
- PTK2 (protein tyrosine kinase 2)
- ROCK2 (Rho associated coiled-coil containing protein kinase 2)
- SMAD3 (SMAD family member 3)
- TCF12 (transcription factor 12)
- TCF7L2 (transcription factor 7 like 2)
- TGFB1 (transforming growth factor beta 1)
- VEGFA (vascular endothelial growth factor A)
- VEGFC (vascular endothelial growth factor C)
- XPNPEP2 (X-prolyl aminopeptidase 2)
- YBX1 (Y-box binding protein 1)
